Organism: Gallus gallus
Source: Gene Ontology annotations
Aspect: biological process
Evidence codes: IBA biological aspect of ancestor; IEA electronic annotation

Genes annotated directly (1):
- ATP13A2 (ATPase 13A2): involved in, IBA; IEA

Genes annotated directly: involved in, IEA (16):
- AKT3 (AKT serine/threonine kinase 3)
- DNM1L (dynamin 1 like)
- EP300 (E1A binding protein p300)
- MIEF2 (mitochondrial elongation factor 2)
- MUL1 (mitochondrial E3 ubiquitin protein ligase 1)
- PARK2 (parkin RBR E3 ubiquitin protein ligase)
- PARL (presenilin associated rhomboid like)
- PCYT2 (phosphate cytidylyltransferase 2, ethanolamine)
- PINK1 (PTEN induced putative kinase 1)
- PISD (phosphatidylserine decarboxylase)
- RAP1GDS1 (Rap1 GTPase-GDP dissociation stimulator 1)
- RHOT1 (ras homolog family member T1)
- RHOT2 (ras homolog family member T2)
- SLC30A9 (solute carrier family 30 member 9)
- STOX1 (storkhead box 1)
- VPS35 (VPS35 retromer complex component)

Further genes annotated to more specific terms (45):
MISO1 SLC35F6 ENDOG MICU1 VAT1 MLLT11 PSMD10 LRRK2 MARCHF5 BID MFF ADCK1 PGAM5 CKMT1B OMA1 HGF SPIRE1 BNIP3 RALBP1 GHITM OPA1 BAK1 FAM162A A0A8V0YWF9 TNFSF10
MYO19 TMEM14A ACAA2 AURKB TFRC FAM162BL YME1L1 GPX1 HIP1R MIEF1 IGF1 TRIAP1 MUL1L MMP9 MCU RALA PPIF PRELID1 MSTO1 STAT2

GO term: regulation of mitochondrion organization
Any process that modulates the frequency, rate or extent of a process involved in the formation, arrangement of constituent parts, or disassembly of a mitochondrion.
Identifier: GO:0010821
Synonyms: regulation of mitochondrion organisation
Parent terms: is a regulation of organelle organization
Regulates: regulates mitochondrion organization
Child terms with annotated genes: regulation of mitochondrial fusion (11); regulation of mitochondrial fission (19); regulation of release of cytochrome c from mitochondria (21); regulation of mitochondrial outer membrane permeabilization involved in apoptotic signaling pathway (8); positive regulation of mitochondrial DNA metabolic process (1); regulation of cristae formation (4)
